Curated gene-disease associations, DisGeNET
Organism: Homo sapiens

Muscle AMP deaminase deficiency: AMPD1, AMPD3
Muscle Disease Manifestations: SNAP25, TPI1
Muscle Hypertonia: OXT
Muscle hypertrophy: MSTN
Muscular Dystrophy, Animal: DMD, PPARGC1A
Muscular Dystrophy, Congenital, Due To Integrin Alpha-7 Deficiency: ITGA7
Muscular Dystrophy, Congenital, Megaconial Type: CHKB
Muscular Dystrophy, Congenital, Type 1D: LARGE1
Muscular Dystrophy, Limb-Girdle, Type 1D: DNAJB6
Muscular Dystrophy, Limb-Girdle, Type 2G: TCAP
Muscular Dystrophy, Oculopharyngeal: PABPN1, LRP12, NUTM2B-AS1
Muscular dystrophy congenital, merosin negative: LAMA2, ITGA7
Muscular fasciculation: BCHE
Muscular hypotonia of the trunk: PAX7, VAMP2
Musculoskeletal Pain: COMT, ESR1, GCH1
Mutilating keratoderma: GJB2
Myasthenic Syndrome: PLEC, PREPL
Myasthenic Syndrome, Congenital, Fast-Channel: CHRNA1, CHRND, CHRNE
Myasthenic syndrome, congenital, postsynaptic slow-channel: CHRNA1
Mycobacterium Infections: IFNGR1, STAT1
Mycobacterium Infections, Nontuberculous: IFNGR1
Mycobacterium abscessus Infection: IFNGR1
Mycobacterium tuberculosis, susceptibility to infection by: HLA-DQA1
Mycoplasma Infections: CASP3, CDH1, NOS2
Mycosis Fungoides: TNFRSF1B, CD28, CTLA4
Mycotic Aneurysm, Intracranial: NCF1
Myelocerebellar Disorder: SAMD9L
Myelodysplasia: GATA2, MECOM
Myelodysplastic Syndrome with Isolated del(5q): RPS14
Myelodysplastic-Myeloproliferative Diseases: EZH2
Myeloid and/or lymphoid neoplasm associated with platelet derived growth factor receptor alpha rearrangement: PDGFRA
Myeloid neoplasm with beta-type platelet-derived growth factor receptor gene rearrangement: PDGFRB
Myelopathic Muscular Atrophy: SMN1, SMN2, TRPV4
Myeloperoxidase Deficiency: MPO
Myeloproliferative Neoplasm, Unclassifiable: PDGFRB
Myhre syndrome: SMAD4
Myocardial Preinfarction Syndrome: CXCL8, PAPPA, PLAU
Myoclonus: MECP2
Myoclonus Simplex: MECP2
Myoclonus, Action: MECP2
